Organism: Nakaseomyces glabratus CBS 138
Source: Gene Ontology annotations
Aspect: molecular function
Evidence codes: IEA electronic annotation; ISS sequence or structural similarity

Genes annotated directly (3):
- GPI14: enables, IEA; ISS PMID:41295199
- PBN1 (Pbn1p): enables, ISS PMID:41295199
- CAGL0C04235g: enables, IEA

GO term: GPI mannosyltransferase activity
Catalysis of the transfer of an alpha-D-mannosyl residue from dolichol-P-mannose to GlcN-acyl-PI bearing 0-3 mannoses during formation of the GPI precursor.
Identifier: GO:0004376
Synonyms: glycolipid mannosyl transferase activity
Parent terms: is a mannosyltransferase activity
